microRNA set: NONMMUG017489
Species: Mus musculus
Database: miEAA, NPInter mature

microRNAs (4):
- mmu-miR-331-3p
- mmu-miR-351-5p
- mmu-miR-6367
- mmu-miR-6394
